GO term: histone H4K12 acetyltransferase activity
Species: Canis lupus familiaris
Database: Gene Ontology annotations
Description: Catalysis of the reaction: acetyl-CoA + histone H4 L-lysine (position 12) = CoA + histone H4 N6-acetyl-L-lysine (position 12).
Identifier: GO:0043997
Synonyms: histone acetylase activity (H4-K12 specific); histone acetyltransferase activity (H4-K12 specific); histone H4-K12 acetyltransferase activity; histone lysine N-acetyltransferase activity (H4-K12 specific)
Parent terms: is a histone H4 acetyltransferase activity
Aspect: molecular function
Evidence codes: IEA electronic annotation

Genes annotated directly (2):
- BRPF1 (bromodomain and PHD finger containing 1): contributes to, IEA
- BRPF3 (bromodomain and PHD finger containing 3): contributes to, IEA

Genes annotated directly: enables, IEA (4):
ING3, KAT7, KAT6A, HAT1
